Organism: Sus scrofa
Source: Gene Ontology annotations
Aspect: cellular component
Evidence codes: IEA electronic annotation

Genes annotated directly (1):
- S100A8 (S100 calcium binding protein A8): part of, IEA

GO term: S100A8 complex
A protein complex composed of a S100A8 dimer and capable of binding to toll-like receptor 4 (TLR4).
Identifier: GO:1990661
Synonyms: S100A8 homodimer
Parent terms: is a protein-containing complex
